Gene set: SC-232 (POU2F1)
Species: Homo sapiens
Database: Harmonizome dataset NURSA Protein Complexes
Set type: protein complex
Association: protein-protein complex associations by identification of protein in complex recovered using IP-MS
Measurement: protein complex by immuno-precipitation followed by mass spectrometry

Genes (135):
- TOP2A (DNA topoisomerase II alpha)
- RPS14 (ribosomal protein S14)
- CKAP5 (cytoskeleton associated protein 5)
- PPP2R3B (protein phosphatase 2 regulatory subunit B''beta)
- RFC3 (replication factor C subunit 3)
- MKI67 (marker of proliferation Ki-67)
- ACTC1 (actin alpha cardiac muscle 1)
- TOP2B (DNA topoisomerase II beta)
- DHODH (dihydroorotate dehydrogenase (quinone))
- FNBP4 (formin binding protein 4)
- PRDX1 (peroxiredoxin 1)
- RUVBL1 (RuvB like AAA ATPase 1)
- EPRS1 (glutamyl-prolyl-tRNA synthetase 1)
- HSPA9 (heat shock protein family A (Hsp70) member 9)
- TUBB2A (tubulin beta 2A class IIa)
- FLNA (filamin A)
- ARID4A (AT-rich interaction domain 4A)
- DARS1 (aspartyl-tRNA synthetase 1)
- HSPB1 (heat shock protein family B (small) member 1)
- MLLT1 (MLLT1 super elongation complex subunit)
- HSP90AA1 (heat shock protein 90 alpha family class A member 1)
- ST13 (ST13 Hsp70 interacting protein)
- NUMA1 (nuclear mitotic apparatus protein 1)
- CNOT12 (CCR4-NOT transcription complex subunit 12)
- RPL13 (ribosomal protein L13)
- MIOS (meiosis regulator for oocyte development)
- FOXK2 (forkhead box K2)
- SAP130 (Sin3A associated protein 130)
- TANC2 (tetratricopeptide repeat, ankyrin repeat and coiled-coil containing 2)
- ACTG2 (actin gamma 2, smooth muscle)
- HSPA2 (heat shock protein family A (Hsp70) member 2)
- RPL12 (ribosomal protein L12)
- RFC4 (replication factor C subunit 4)
- DDX18 (DEAD-box helicase 18)
- XRCC6 (X-ray repair cross complementing 6)
- SLC4A1AP (solute carrier family 4 member 1 adaptor protein)
- PCBP2 (poly(rC) binding protein 2)
- LMNA (lamin A/C)
- MVP (major vault protein)
- HSP90B1 (heat shock protein 90 beta family member 1)
- API5 (apoptosis inhibitor 5)
- DSP (desmoplakin)
- PSMB9 (proteasome 20S subunit beta 9)
- DDX21 (DExD-box helicase 21)
- PCNT (pericentrin)
- RBBP7 (RB binding protein 7, chromatin remodeling factor)
- VIM (vimentin)
- DSG1 (desmoglein 1)
- RPL7A (ribosomal protein L7a)
- EXOSC7 (exosome component 7)
- EEF1G (eukaryotic translation elongation factor 1 gamma)
- HNRNPU (heterogeneous nuclear ribonucleoprotein U)
- RPL8 (ribosomal protein L8)
- RPS13 (ribosomal protein S13)
- HNRNPR (heterogeneous nuclear ribonucleoprotein R)
- MATR3 (matrin 3)
- RARS1 (arginyl-tRNA synthetase 1)
- EIF4A2 (eukaryotic translation initiation factor 4A2)
- TRAPPC5 (trafficking protein particle complex subunit 5)
- DDX5 (DEAD-box helicase 5)
- PRDX6 (peroxiredoxin 6)
- ZBTB21 (zinc finger and BTB domain containing 21)
- TPR (translocated promoter region, nuclear basket protein)
- POU2F3 (POU class 2 homeobox 3)
- EXOSC2 (exosome component 2)
- SAR1B (secretion associated Ras related GTPase 1B)
- INTS1 (integrator complex subunit 1)
- TUBA3E (tubulin alpha 3e)
- RPL10A (ribosomal protein L10a)
- MAD1L1 (mitotic arrest deficient 1 like 1)
- PARP4 (poly(ADP-ribose) polymerase family member 4)
- TOP1 (DNA topoisomerase I)
- HNRNPH1 (heterogeneous nuclear ribonucleoprotein H1)
- RPLP2 (ribosomal protein lateral stalk subunit P2)
- SFPQ (splicing factor proline and glutamine rich)
- NOP2 (NOP2 nucleolar protein)
- SUDS3 (SIN3A corepressor complex component SDS3)
- EEF1A1 (eukaryotic translation elongation factor 1 alpha 1)
- RPL11 (ribosomal protein L11)
- HNRNPK (heterogeneous nuclear ribonucleoprotein K)
- HSPA6 (heat shock protein family A (Hsp70) member 6)
- NAT10 (N-acetyltransferase 10)
- ARID4B (AT-rich interaction domain 4B)
- POU2F1 (POU class 2 homeobox 1)
- RUVBL2 (RuvB like AAA ATPase 2)
- PYCR1 (pyrroline-5-carboxylate reductase 1)
- PKD1L3 (polycystin 1 like 3, transient receptor potential channel interacting)
- RPS8 (ribosomal protein S8)
- XRCC5 (X-ray repair cross complementing 5)
- RUFY1 (RUN and FYVE domain containing 1)
- PCBP1 (poly(rC) binding protein 1)
- TUBA4A (tubulin alpha 4a)
- DGKK (diacylglycerol kinase kappa)
- NUCLEOLIN (nucleolin multifunctional protein)
- TUBB (tubulin beta class I)
- BRMS1 (BRMS1 transcriptional repressor and anoikis regulator)
- TBC1D15 (TBC1 domain family member 15)
- EXOSC10 (exosome component 10)
- CDK9 (cyclin dependent kinase 9)
- TFG (trafficking from ER to golgi regulator)
- RPL14 (ribosomal protein L14)
- RPS17 (ribosomal protein S17)
- RPS25 (ribosomal protein S25)
- U2AF1 (U2 small nuclear RNA auxiliary factor 1)
- HDAC1 (histone deacetylase 1)
- RPLP0 (ribosomal protein lateral stalk subunit P0)
- SEPTIN9 (septin 9)
- H1-10 (H1.10 linker histone)
- MAP3K1 (mitogen-activated protein kinase kinase kinase 1)
- ACTB (actin beta)
- TARDBP (TAR DNA binding protein)
- TUBA1B (tubulin alpha 1b)
- WTAP (WT1 associated protein)
- CEP290 (centrosomal protein 290)
- PARP1 (poly(ADP-ribose) polymerase 1)
- NPM1 (nucleophosmin 1)
- MAP7 (microtubule associated protein 7)
- TUBB6 (tubulin beta 6 class V)
- DCD (dermcidin)
- RAB33B (RAB33B, member RAS oncogene family)
- EBNA1BP2 (EBNA1 binding protein 2)
- EEF1A2 (eukaryotic translation elongation factor 1 alpha 2)
- KDM1A (lysine demethylase 1A)
- TUBA1C (tubulin alpha 1c)
- AKAP8 (A-kinase anchoring protein 8)
- ALYREF (Aly/REF export factor)
- HSPD1 (heat shock protein family D (Hsp60) member 1)
- HSPA8 (heat shock protein family A (Hsp70) member 8)
- RPL7 (ribosomal protein L7)
- PBRM1 (polybromo 1)
- KIF23 (kinesin family member 23)
- TUBB4B (tubulin beta 4B class IVb)
- HSPA5 (heat shock protein family A (Hsp70) member 5)
- SIN3A (SIN3 transcription regulator family member A)
- HSPA1B (heat shock protein family A (Hsp70) member 1B)
